PMC5735114 F2
Homo sapiens, Enrichr library PFOCR Pathways 2023

Study: PMC5735114
Set type: genes read from a pathway figure of a published paper
Resource: https://pfocr.wikipathways.org/

Genes (14):
APC, ZIC2, RAB23, INVS, SMO, SMAD3, NLK, SUFU, CER1, SOST, GSK3B, BAMBI, NOTUM, ROCK2
